GO term: response to interleukin-2
Species: Sus scrofa
Database: Gene Ontology annotations
Description: Any process that results in a change in state or activity of a cell or an organism (in terms of movement, secretion, enzyme production, gene expression, etc.) as a result of an interleukin-2 stimulus.
Identifier: GO:0070669
Synonyms: response to IL-2
Parent terms: is a response to cytokine
Child terms with annotated genes: cellular response to interleukin-2 (7)
Aspect: biological process
Evidence codes: IEA electronic annotation

Genes annotated directly (1):
- CITED1 (Cbp/p300 interacting transactivator with Glu/Asp rich carboxy-terminal domain 1): involved in, IEA

Further genes annotated to more specific terms (7):
IL2RB, IL2, IL2RG, JAK3, STAT5A, JAK1, IL2RA
